PNRC1 (Homo sapiens): relations recorded in curated interaction databases

PNRC1 interacts with AR (HPRD) [PMID 10428808, 10894149]; ARHGAP18 (BioGRID) [PMID 35271311]; ARHGEF5 (BIND) [PMID 15604093]; CLTA (BioGRID) [PMID 35271311]; CRKL (IntAct/BioGRID) [PMID 26496610]; DCP1A (IntAct/BioGRID) [PMID 24778252, 26496610, 30833792]; DCP1B (BioGRID) [PMID 24778252]; DDX6 (IntAct/BioGRID) [PMID 26186194, 28514442, 33961781]; EDC4 (IntAct/BioGRID) [PMID 30833792]; ELAVL1 (BioGRID) [PMID 19322201]; ESR2 (BIND/BioGRID/HPRD) [PMID 15604093]; ESRRG (BIND/BioGRID/HPRD) [PMID 15604093]; GRB2 (HPRD) [PMID 15122321]; HNF4A (BIND/BioGRID/HPRD) [PMID 15604093]; HNF4G (BIND/BioGRID/HPRD) [PMID 15604093]; MAPK8 (IntAct/BioGRID) [PMID 21900206]; NPM1 (IntAct/BioGRID) [PMID 30021884]; NR5A2 (BIND/BioGRID/HPRD) [PMID 15604093]; P2RX3 (BIND) [PMID 15604093]; POLR3F (IntAct) [PMID 17612402]; RARA (IntAct/BioGRID) [PMID 17641689, 30021884]; RARB (BIND/BioGRID/HPRD) [PMID 15604093]; RARG (BIND/BioGRID/HPRD) [PMID 15604093]; RORA (BIND/BioGRID/HPRD) [PMID 15604093]; RORB (BIND/BioGRID/HPRD) [PMID 15604093].
PNRC1 interacts with TRIL (BIND) [PMID 15604093]; UNK (BioGRID) [PMID 25737280]; UPF1 (IntAct) [PMID 19150429].